mantle zone of r4Tr
Mus musculus, Enrichr library Allen Brain Atlas

Set type: genes expressed above or below the brain average in a brain structure
Resource: http://www.brain-map.org/

Up-regulated or higher (301):
Abca1 Acad11 Actbl2 Adamts14 Adamtsl3 Adcy7 Ak8 Ankrd16 Ankrd29 Arhgap9 Asah2 Asb17 B3galt5 Batf Bcas1 Bcl7b Best2 Blvra Bnc2 Bpifc C19ORF24 C19ORF25 C2cd2 C3ORF62 C4ORF47
C5ar1 C5ORF47 Ca1 Capn2 Card9 Cast Ccdc110 Cd109 Cd300c Cdc25a Cdc25c Cdca7 Cdhr3 Cdx4 Cenpl Cep290 Cgnl1 Cgrrf1 Chat Chpf Cimap1a Cisd2 Cited1 Clec4a2 Cmpk2
Col14a1 Colec10 Cops9 Coq10a Cpvl Crygn CST9L Cyb5r2 Dcaf10 Ddx52 Ddx59 Dis3 Dis3l Dmrt3 Dpp4 Dqx1 Eaf1 Eci2 Eif1ad Eif5a2 Elmod2 Elmod3 Entpd3 Epc2 Eral1
Ermp1 Esyt1 Evi2a F10 Faf1 Fbln7 Fbxo40 Fbxo5 Fchsd2 Fermt3 Fes Fnta Fstl1 Galk2 Gem Gemin7 Gen1 Gjb1 Gjb5 Glis2 Glra4 Glrx Glud1 Gmpr Golt1a
Gpaa1 Gpc2 Gpn1 Gpr107 Gpr137 Gpr82 Gsc Gstm3 Gsr Hbp1 Hccs Hdx Hhatl Hibch Hjurp Hmgxb4 Hspb2 Idua Igsf10 Il13ra2 Ino80d Itga2 Itga9 Jmy Kank4
Kazald1 Kcnj1 Kcnj13 Kcnq4 Kctd10 Khk Kif12 Krt13 Krt25 Lin28a Lipa Lmod2 Lrrc26 Lrrc61 Lsg1 Lsm3 Lypd6b Lysmd1 M6pr Mab21l1 Mafb Mbnl1 Med4 Megf11 Mep1b
Mogs Mrap2 Mrgprf Mrpl46 Mrpl47 Mrps2 Ms4a5 Mtap Mtf2 Mthfd1l Muc5b Mucl3 N4bp2 Naalad2 Nacc2 Ndufs6 Nectin4 Nherf2 Nipbl Nod1 Nup42 Ooep Or13g1 Or4c3 Orc1
Orc5 P2rx5 P2rx6 P2ry2 Pafah2 Parva Pax8 Pcdhgb5 Peds1 Pemt Pfn3 Pgls Pglyrp2 Phf6 Phospho1 Phox2b Pigh Pigo Pigz Pkn3 Plcd4 Pld1 Pms2 Polg2 Pomt1
Ppig Ppl Prcp Prps2 Prr5l Ptcd2 Pthlh Qtrt2 Rabl2 Rad1 Ramac Rasip1 Rbak Dsc1 Recql Renbp Rfk Rhbdd3 Rilp Rassf4 Rnase11 Rnaseh2a Rnaseh2c Rpgrip1l Rrp36
Rxfp2 S100a3 S100g S1pr2 Samd4 Sarm1 Saxo6 Scamp1 Scaper Scrn2 Sdf2 Sec13 Sec31a Senp5 Serpine1 Sftpc Siglec1 Sla2 Slc27a2 Slc35h1 Slc38a9 Slc39a14 Slc45a4 Slc6a4 Smad6
Spdya Spr Stat3 Surf2 Sv2c Syncrip Taf6l Tal2 Tekt5 Tent5d Tfpi2 Tgfbrap1 Thbs2 Tigd3 Tlr7 Tlx1 Tm2d1 Tmem102 Tmem132c Tmem207 Tmem81 Tmem86b Tnk2 Tnni1 Tpra1
Trex2 Tsen15 Tspo2 Ttk Tti2 Tyw2 Ube2v2 Ublcp1 Ubr1 Vash2 Vipr2 Vsx1 Wdr59 Wdr72 Zc3h12c Zc3hc1 Zdhhc1 Zdhhc3 Zfp511 Zfp654 Zmat1 Zmym1 ZNF449 ZNF454 ZNF502
ZNF566

Down-regulated or lower (300):
Snca, Pcca, Msx1, Ncoa3, Cdc42ep4, Lhfpl2, Lcn10, Marveld1, Surf6, Cpne7, Zbtb2, Lcn6, Tcfl5, Tbc1d21, Pdcd1, Gucy1b1, Ffar3, Tmem179b, CLEC18B, Hpcal4, Adh4, Ankrd6, Rin1, Pcdhga6, Or52d1,
Gpr146, INS, Prr14, Col8a1, Spata25, Tnfsf4, Gsx1, Cbx7, Unc5d, Nfkbil1, Hrh2, Dnai3, LOC100129924, Foxj2, Drd1, Tdp1, Adamts8, Cxadr, Tmem95, Scn3b, Mfge8, Opn3, Zdhhc11, Trem1, Fxyd1,
Igfbp3, Rln1, Vax1, Osbpl3, Tfap2d, Srpx2, Txndc12, Adam30, Capsl, Zfp354a, C1qtnf6, Sap30bp, Spink8, Tmem47, Adarb2, Gpr142, C1qtnf2, Ccdc180, Klrb1, Ripk3, Npas2, Igsf8, Unk, Phyh, Ier3ip1,
Nlrp12, Cntnap3, Slc1a3, Slc14a2, Fer1l5, Itga1, Gpr153, Tmem119, Cgref1, Tgfb2, Eef1b2, ZNF648, Myh13, Suclg2, Ripk4, Flrt3, Kif2c, Rnf183, Fancb, Trp73, Bex4, Cldn4, Pcdha7, Lrrc15, Acmsd,
Prph2, Fam76a, C7ORF25, Sgsm2, Rnase9, Lingo2, Gzma, Gnai2, Sestd1, Pla1a, Clp1, Mdfi, Rhbdl1, Myod1, Zfp207, Sema3g, Nnat, Tmem183a, Rgma, Avpr1a, Tpsg1, Gata3, Gldc, Amigo2, Mpzl3,
Epor, Cnot6l, Grik5, Casp2, Irx1, Phf13, Epsti1, Lamp3, Ube2z, Or10c1, Nt5dc3, St6galnac5, Fcer1g, C11ORF85, Ifne, Asb4, Pamr1, Neurog2, Syt1, Tet2, Tspan10, Zfp865, Glce, Klf6, Hspa12b,
Agap2, Ramp2, Hes1, Sulf2, Themis, Ppie, Ankrd1, Csf3r, Abl2, Prox1, Crybb2, Lrriq4, Pgk2, Slc66a2, Sar1a, Pprc1, Cpne5, Sergef, Tgfb1, C12ORF57, Ppef1, Meig1, Hoxb1, Zfp608, Taf6,
1700024G13Rik, Hsd17b6, Tnfrsf8, Alpk3, Dao, Col8a2, Tmem168, Maob, Mc3r, Rgs8, Zbtb5, C1ORF95, Cdh11, Or2b11, Ccdc134, Fcgr2b, Vsig8, Dscam, Krt40, Nudt6, Csnk2a2, Astn1, Fos, Hyal1, Tmem236,
Nr2c2, Nos3, Il16, Mcfd2, Gria1, Rgl3, Fam120c, Snx33, Hook1, Stoml3, Pbxip1, Ccnd1, Bcl3, Lax1, Serpinb11, Steap3, Slc46a2, Mn1, Tapbpl, Slc47a1, Lama4, Or2t6, Fancl, Rhbg, Cebpa,
Mbd6, Arl4a, Slc25a35, Syt9, Slc1a5, Ebi3, Hnf4g, Ppic, Pou5f1, Slc6a7, Utp23, Rcn1, Ptprn2, CYP4F12, Slc2a13, Nlrc5, Celf4, Dusp2, Tom1, Dnase1l3, Nrk, Taar9, Tmem200a, Serp2, Zfp641,
Osgep, Pnoc, Smc1b, Abca12, Mrpl14, Vwa3a, Nell2, Cdon, Dcc, Rnf215, Bpifb2, Slc4a1ap, Frmpd2, Scn7a, Kat8, Nek8, Foxf2, Or56a3, Fbxl16, Mdm4, Slc35f4, Prrc1, Cpne2, Nags, Ldha,
Tmem164, Tnfaip8l1, Txn2, Cyyr1, Fbxw4, Mpzl1, Csf2ra, Zfp551, DEFB116, Smad2, Klf4, Bcar3, Ctsg, Scn2a, C6ORF15, C2ORF73, Col25a1, Nemp2, Rpp25, Toe1, Npff, Cby1, Fam181b, Arl15, TAS2R16
